Organism: Homo sapiens
Source: Harmonizome dataset HMDB Metabolites of Enzymes
Set type: metabolite
Association: protein-metabolite associations by manual literature curation
Measurement: association by literature curation

Genes (39):
B3GALT5, B3GNT5, CD1A, CD1B, CD1C, CD1D, CD1E, CPTP, GBA2, GBGT1, GLTP, GLTPD2, GM2A, GPAA1, LBP, NPC2, PIGA, PIGB, PIGC, PIGF, PIGG, PIGH, PIGK, PIGL, PIGM,
PIGN, PIGO, PIGP, PIGQ, PIGS, PIGT, PIGU, PIGV, PIGW, PIGX, PIGY, PIGZ, PLEKHA8, PLEKHA8P1

Gene set: Ganglioside GD1b (d18:1/23:0)
Link: http://www.hmdb.ca/metabolites/HMDB11831
